Phenotype: Impaired renal tubular reabsorption of phosphate
Species: Homo sapiens
Database: Human Phenotype Ontology gene annotations
Description: Increased fractional excretion (FE) of glucose in the phosphate. The FE of glucose is the percentage of the phosphate filtered by the kidney which is excreted in the urine. It is measured in terms of plasma and urine phosphate, rather than by the interpretation of urinary phosphate concentration alone, as urinary glucose concentrations can vary with water reabsorption.
Identifier: HP:0034359
Parent terms: is a Abnormal renal tubular resorption

Genes with this phenotype in their diseases (1):
- GATM (glycine amidinotransferase): Fanconi renotubular syndrome 1 (OMIM:134600, 1/1)
